Organism: Mus musculus
Source: MSigDB 2026.2.Mm, Mammalian Phenotype Ontology

Members (7):
- Pitx2 (paired-like homeodomain transcription factor 2)
- Pax9 (paired box 9)
- Runx2 (runt related transcription factor 2)
- Fgfr2 (fibroblast growth factor receptor 2)
- Lef1 (lymphoid enhancer binding factor 1)
- Hhat (hedgehog acyltransferase)
- Barx1 (BarH-like homeobox 1)

Set: MP_ARREST_OF_TOOTH_DEVELOPMENT
failure of differentiation of the teeth
Exact source: MP:0000118
